Gene set: PMC2631033__F1
Species: Homo sapiens
Database: Harmonizome dataset PFOCR Pathway Figure Associations 2024
Description: Tumor necrosis factor and cancer, buddies or foes? (Pathway Figure Optical Character Recognition, )
Study: PMC2631033
Link: https://pfocr.wikipathways.org/figures/PMC2631033__F1.html
Set type: pathway
Association: protein-pathway associations extracted from figures in published literature
Measurement: association by literature curation

Genes (7):
- BID (BH3 interacting domain death agonist)
- CASP3 (caspase 3)
- CASP9 (caspase 9)
- FADD (Fas associated via death domain)
- TNF (tumor necrosis factor)
- TRADD (TNFRSF1A associated via death domain)
- TRAF2 (TNF receptor associated factor 2)
